Benzamide Derivative 1
Homo sapiens, Probes & Drugs

Targets (4):
- TMEM97 (transmembrane protein 97): biochemical pActivity 7.99
- DRD2 (dopamine receptor D2): biochemical pActivity 5.66; cellular pActivity 5.66
- SIGMAR1 (sigma receptor chaperone 1): biochemical pActivity 4.89
- DRD3 (dopamine receptor D3): biochemical pActivity 6.2; cellular pActivity 6.2
